Trophoblast cell, Embryo
Homo sapiens, CellMarker 2.0

Cell Ontology: CL:0000351
Papers: New era of trophoblast research: integrating morphological and molecular approaches. Human reproduction update 2020 (PMID 32728695) | Blastocyst-like structures generated from human pluripotent stem cells. Nature 2021 (PMID 33731924)
Tissue: Embryo
Condition: normal

Marker genes (4):
- CGB3 (chorionic gonadotropin subunit beta 3): reported as CGB; experiment (PMID 33731924)
- GATA3 (GATA binding protein 3): experiment (PMID 33731924); review (PMID 32728695)
- KRT7 (keratin 7): reported as CK7; experiment (PMID 33731924); review (PMID 32728695)
- TFAP2C (transcription factor AP-2 gamma): review (PMID 32728695)
